Relations of Homo sapiens LFNG in curated interaction databases, through Pathway Commons

LFNG interacts with APP (BioGRID) [PMID 21832049]; CCT2 (BioGRID) [PMID 26186194, 33961781]; CCT3 (BioGRID) [PMID 33961781]; CCT4 (BioGRID) [PMID 33961781]; CCT6A (BioGRID) [PMID 26186194, 33961781]; CCT6B (BioGRID) [PMID 33961781]; CCT7 (BioGRID) [PMID 26186194, 33961781]; HSPA8 (BioGRID) [PMID 33961781]; NOTCH1 (HPRD) [PMID 10935626]; NOTCH2 (HPRD) [PMID 11346656]; TCP1 (BioGRID) [PMID 33961781]; WRAP73 (BioGRID) [PMID 33961781].